# tRNA (uracil(54)-C5)-methyltransferase activity, S-adenosyl methionine-dependent

Organism: Gallus gallus
Source: Gene Ontology annotations
Aspect: molecular function
Evidence codes: IEA electronic annotation

Catalysis of the reaction: S-adenosyl-L-methionine + uridine54 in tRNA = 5-methyluridine54 in tRNA + H+ + S-adenosyl-L-homocysteine.

Genes annotated directly (2):
- TRMT2A (tRNA methyltransferase 2 homolog A): enables, IEA
- TRMT2B (tRNA methyltransferase 2 homolog B): enables, IEA

Identifier: GO:0030697
Synonyms: S-adenosyl methionine-dependent tRNA (m5U54) methyltransferase activity; S-adenosylmethionine-dependent tRNA (m5U54) methyltransferase activity; tRNA (uracil(54)-C(5))-methyltransferase activity, S-adenosyl methionine-dependent
Parent terms: is a S-adenosylmethionine-dependent methyltransferase activity; is a tRNA (uridine) methyltransferase activity
